18034892-Table2
Homo sapiens, Harmonizome dataset GeneSigDB Published Gene Signatures

Study: PMID:18034892
Link: http://genesigdb.org/genesigdb/signaturedetail.jsp?signatureId=18034892-Table2
Set type: PubMedID
Association: gene-PubMedID associations by PubMedID of publication reporting gene signature
Measurement: association by data aggregation

Genes (11):
- ABCG2 (ATP binding cassette subfamily G member 2 (JR blood group))
- AKR1C1 (aldo-keto reductase family 1 member C1)
- CREBRF (CREB3 regulatory factor)
- IL6R (interleukin 6 receptor)
- KRT4 (keratin 4)
- LRPPRC (leucine rich pentatricopeptide repeat containing)
- NR0B1 (nuclear receptor subfamily 0 group B member 1)
- RASSF9 (Ras association domain family member 9)
- TM4SF1 (transmembrane 4 L six family member 1)
- ZNF267 (zinc finger protein 267)
- ZNF567 (zinc finger protein 567)
